Organism: Homo sapiens
Source: MSigDB 2026.2.Hs, Human Phenotype Ontology

Members (8):
- AK2 (adenylate kinase 2)
- BCL10 (BCL10 immune signaling adaptor)
- IKZF2 (IKAROS family zinc finger 2)
- IL27RA (interleukin 27 receptor subunit alpha)
- IRF4 (interferon regulatory factor 4)
- ITPR3 (inositol 1,4,5-trisphosphate receptor type 3)
- KDM6A (lysine demethylase 6A)
- KMT2D (lysine methyltransferase 2D)

Gene list: HP_ABNORMAL_MEMORY_CD4_T_CELL_PROPORTION
Abnormal memory CD4+ T cell proportion. Abnormal increase or decrease of the memory CD4+ T cell subpopulation, commonly characterized as CD45RA-, CD45RO+, or CD27-, measured as percentage of total CD4+ T cells in the blood, compared to a reference range for a given sex and age-group. [CL:0000897]
Exact source: HP:0410379
